Organism: Saccharomyces cerevisiae S288C
Source: Saccharomyces Genome Database phenotype annotations

Genes whose perturbation gives this phenotype (2):
- DFR1 (dihydrofolate reductase): null, classical genetics PMID:1427091
- DUT1 (bifunctional dITP/dUTP diphosphatase): null, classical genetics, null is dTMP auxotroph|viable when supplied with exogenous dTM PMID:8223452

Phenotype: auxotrophy (dTMP)
Parent terms: is a auxotrophy
